Organism: Homo sapiens
Source: Enrichr library Cancer Cell Line Encyclopedia
Set type: genes highly expressed in a cancer cell line relative to other lines
Resource: https://portals.broadinstitute.org/ccle/home

Genes (65):
ADAMTS12, ADAMTS16, ADAMTSL1, ANKRD33, ASTN1, ATP6V0D2, C7orf57, CCBE1, CCDC62, CDCP1, CEP250, CNN1, CYLD, CYP2A7, DCAF4L2, DMRT1, DNAH5, DOCK9, DYSF, FHAD1, FOXR2, HMGCS1, HRK, IL1RAPL1, IL31RA,
ILDR2, JCAD, KALRN, LOC100126784, LOC100505668, LOC100506425, LOC100506713, LOC100652856, LOC149773, LOC151760, LOC387895, LOC554206, LOC729970, LSAMP-AS1, LTF, MAGEA11, MAGEB2, MAGEC1, MYOM1, NAA11, NPFFR2, NPPB, NPY4R, NRP2, PAEP,
PASD1, PDCD1LG2, PICSAR, PPP2R2C, PSG9, RIMOC1, RRAD, RSPH9, SUN3, TNFRSF9, TRIO, TSC22D2, ZC3H11D, ZNF560, ZNF622

Gene set: LCLC103H LUNG
